Organism: Mus musculus (genes given as human orthologs)
Source: Harmonizome dataset MPO Gene-Phenotype Associations
Set type: phenotype
Association: gene-phenotype associations from phenotyping studies of knockout mice
Measurement: association by various assays depending on phenotype

Genes (40):
- IL2 (interleukin 2)
- IKZF1 (IKAROS family zinc finger 1)
- PRKCQ (protein kinase C theta)
- PRKCH (protein kinase C eta)
- KAT6A (lysine acetyltransferase 6A)
- TAP1 (transporter 1, ATP binding cassette subfamily B member)
- FOXN1 (forkhead box N1)
- SYK (spleen associated tyrosine kinase)
- IL2RG (interleukin 2 receptor subunit gamma)
- NFKBIA (NFKB inhibitor alpha)
- RNF8 (ring finger protein 8)
- GPR15 (G protein-coupled receptor 15)
- LCP2 (lymphocyte cytosolic protein 2)
- NCAPH2 (non-SMC condensin II complex subunit H2)
- DCLRE1C (DNA cross-link repair 1C)
- PTCRA (pre T cell antigen receptor alpha)
- CDK6 (cyclin dependent kinase 6)
- SPI1 (Spi-1 proto-oncogene)
- FLT3LG (fms related receptor tyrosine kinase 3 ligand)
- BCL11A (BCL11 transcription factor A)
- GATA3 (GATA binding protein 3)
- NOTCH1 (notch receptor 1)
- PRKDC (protein kinase, DNA-activated, catalytic subunit)
- LAT (linker for activation of T cells)
- RPL22 (ribosomal protein L22)
- LIG4 (DNA ligase 4)
- KMT2E (lysine methyltransferase 2E (inactive))
- MDM2 (MDM2 proto-oncogene)
- ZBTB1 (zinc finger and BTB domain containing 1)
- RAD50 (RAD50 double strand break repair protein)
- RAG2 (recombination activating 2)
- VAV1 (vav guanine nucleotide exchange factor 1)
- GFI1 (growth factor independent 1 transcriptional repressor)
- PAX1 (paired box 1)
- MCL1 (MCL1 apoptosis regulator, BCL2 family member)
- LRFN2 (leucine rich repeat and fibronectin type III domain containing 2)
- KITLG (KIT ligand)
- MCM4 (minichromosome maintenance complex component 4)
- RORC (RAR related orphan receptor C)
- MSI2 (musashi RNA binding protein 2)

Gene list: decreased double-negative t cell number
reduced numbers of the subset of T cells found in the thymus that express neither CD4 nor CD8 (Mammalian Phenotype Ontology, MP_0005089)
Link: http://www.informatics.jax.org/searches/Phat.cgi?id=MP:0005089
